response to other organism
Canis lupus familiaris, Gene Ontology annotations

Any process that results in a change in state or activity of a cell or an organism (in terms of movement, secretion, enzyme production, gene expression, etc.) as a result of a stimulus from another living organism.

Identifier: GO:0051707
Parent terms: is a response to external biotic stimulus; is a biological process involved in interspecies interaction between organisms
Child terms with annotated genes: response to protozoan (3); response to symbiont (1); response to virus (172); response to bacterium (301); response to fungus (17); defense response to other organism (385); detection of other organism (5)
Aspect: biological process
Further genes annotated only to more specific terms: 606
Evidence codes: IEA electronic annotation

Genes annotated directly: involved in, IEA (13):
- APOBEC3Z1 (apolipoprotein B mRNA editing enzyme, catalytic polypeptide-like 3Z1)
- BCL2L1 (BCL2 like 1)
- BCL3 (BCL3 transcription coactivator)
- FADD (Fas associated via death domain)
- KLRK1 (killer cell lectin like receptor K1)
- LOC488947 (interferon-induced protein with tetratricopeptide repeats 1)
- MEFV (MEFV innate immunity regulator, pyrin)
- PIK3CD (phosphatidylinositol-4,5-bisphosphate 3-kinase catalytic subunit delta)
- PTX3 (pentraxin 3)
- TBK1 (TANK binding kinase 1)
- TICAM2 (toll like receptor adaptor molecule 2)
- TRIM41 (tripartite motif containing 41)
- USP18 (ubiquitin specific peptidase 18)
